CABCOCO1 (Homo sapiens): relations recorded in curated interaction databases

CABCOCO1 interacts with AK4 (BioGRID) [PMID 33961781]; CFTR (IntAct) [PMID 35156780]; CYRIB (BioGRID) [PMID 33961781]; FAM50A (BioGRID) [PMID 33961781]; GNPDA2 (BioGRID) [PMID 33961781]; HARS2 (BioGRID) [PMID 33961781]; HMOX2 (BioGRID) [PMID 33961781]; HTT (IntAct) [PMID 32814053]; IFNA17 (IntAct/BioGRID) [PMID 28514442, 33961781]; KLF11 (IntAct) [PMID 32814053]; LETM1 (BioGRID) [PMID 33961781]; LRPAP1 (BioGRID) [PMID 33961781]; MOB3C (IntAct/BioGRID) [PMID 28514442, 33961781]; NARS1 (BioGRID) [PMID 33961781]; NME2P1 (IntAct/BioGRID) [PMID 28514442, 33961781]; RAP1B (BioGRID) [PMID 33961781]; RBM12 (BioGRID) [PMID 33961781]; RDH11 (BioGRID) [PMID 33961781]; RMDN1 (BioGRID) [PMID 33961781]; SFXN1 (BioGRID) [PMID 33961781]; SLX9 (BioGRID) [PMID 33961781]; SNX1 (BioGRID) [PMID 33961781]; SNX2 (BioGRID) [PMID 33961781]; SNX6 (BioGRID) [PMID 33961781]; TOMM34 (BioGRID) [PMID 33961781].
CABCOCO1 interacts with TUBB2B (BioGRID) [PMID 33961781]; UBLCP1 (BioGRID) [PMID 33961781]; VSIG8 (IntAct/BioGRID) [PMID 28514442, 33961781].